# 5-aminolevulinate synthase activity

Organism: Xenopus tropicalis
Source: Gene Ontology annotations
Aspect: molecular function
Evidence codes: IBA biological aspect of ancestor; IEA electronic annotation

Catalysis of the reaction: glycine + H+ + succinyl-CoA = 5-aminolevulinate + CO2 + CoA.

Genes annotated directly (2):
- alas1 (5'-aminolevulinate synthase 1): enables, IEA; IBA
- alas2 (5'-aminolevulinate synthase 2): enables, IEA; IBA

Identifier: GO:0003870
Parent terms: is a N-succinyltransferase activity
